PMC8582123-13073 2021 996 MOESM4 ESM.xlsx-KSR1-HIT KSR1
Homo sapiens, Enrichr library Rummagene kinases

Study: PMC8582123
Set type: gene sets mined from supplementary tables of open-access papers
Resource: https://rummagene.com/

Genes (343):
ABCB6, ABCD1, ACACB, ACKR4, ADAM28, ADGRG7, AGT, AKR1B10, AKR1B15, AKR1C1, AKR1C2, AKR1C3, AKR1C4, ALDH1A1, ALDH3A1, ALDH3A2, ALDH5A1, ALOX5, APLF, AQP11, ARSA, ARTN, ASCL2, ASS1, ATF3,
ATP10B, ATP2B4, ATP6V1B1, ATXN2L, B4GALNT1, BAAT, BACE1, BCAS1, BMF, CA11, CAPN9, CASP1, CBFA2T2, CD68, CDH17, CDHR5, CDKN2A, CDKN2B, CDX1, CDX2, CEBPA, CELF3, CFB, CFD, CHD6,
CHP2, CHPF, CHST13, CLYBL, CNIH2, CNN3, CPEB2, CRACDL, CRAT, CTIF, CYBRD1, CYP1A1, CYP1A2, CYP1B1, CYP4F11, CYP4F12, CYP4F2, DAPK1, DDC, DENND11, DENND1B, DGCR2, DHDH, DNAJB4, DNMT3A,
DSE, DTNB, DVL3, DYRK1B, DYRK3, ECHDC2, EEIG1, EHHADH, ELF3, ENPP2, EPHX1, EPHX2, ETS1, EXT1, F8, FAM53B, FBLN7, FBXO2, FCGBP, FFAR2, FLRT3, FOSL2, FOXD1, FOXO3, FRAS1,
FSCN1, FTH1, FUT2, FUT2BP, FZD7, G6PD, GAB2, GAB4, GAS6, GCLC, GCNT1, GDF15, GFI1, GFOD1, GLIS3, GPSM1, GPX3, GSTA1, GSTA2, GSTA3, GSTA5, GSTM1, GSTM4, GSTM5, H1-2,
H2BC5, HEPACAM2, HES5, HGD, HPGD, HSPA12A, HSPA1A, IGSF3, IHH, IL7, INAVA, INSM1, IQCN, IYD, JAG2, JDP2, KCNH2, KCNK5, KCTD12, KIF18B, KLF4, KLK12, KMT2E, KRT16, KRT17,
KRT24, KSR1, LAMB1, LARGE1, LDHD, LHFPL2, LRFN3, LRRC26, LRRC31, LTBP1, MAFG, MAP2, MAPK3, MDK, MECP2, MERTK, MID1, MKNK2, MLLT11, MMP15, MMP24, MOB3C, MT3, MTCL2, MUC13,
MUC2, MUC20, MYH14, MYO1B, MYO1D, MYT1, NCF2, NCKAP5L, NCOA1, NECTIN3, NEUROD2, NEUROG3, NOP2, NPDC1, NPNT, NQO1, NR1H4, NTN4, NTN5, NUMA1, OCLN, OSGIN1, PACS1, PAK4, PALLD,
PANX2, PARM1, PAX4, PCED1B, PDE5A, PDZK1, PDZK1IP1, PDZK1P1, PDZRN3, PF4, PF4V1, PGD, PHGR1, PIGR, PIM1, PIP5K1B, PKIG, PKN1, PLA2G2A, PLBD1, PLCE1, PLEKHG6, PLIN4, PLSCR4, PLXNA3,
PRAP1, PROM1, PROS1, PRR5L, PRXL2A, PSMB9, PTGR1, PTPRH, RAB3IL1, RALGPS1, RAP1GAP, RARRES1, RARRES2, RASD1, RBKS, RELL2, RETREG1, RGS4, RHOB, RHOU, RHOV, RIT1, RNF19A, RPS6KA2, SACK1E,
SBK1, SCAMP5, SCG2, SCG5, SCGN, SDCBP2, SECISBP2L, SELENOP, SEMA4G, SEPTIN3, SETBP1, SEZ6L2, SF1, SGSH, SI, SLC16A14, SLC17A4, SLC22A23, SLC25A29, SLC38A10, SLC39A5, SLC44A4, SLC4A2, SLC51A, SLC7A7,
SLCO2B1, SLPI, SMARCC2, SOX7, SP100, SPEF2, SPINK1, SPSB1, SRPK3, SRXN1, SST, ST6GALNAC1, STAT2, STRN4, STXBP1, SUSD2, SUSD6, SYNPO, SYT7, TAGLN, TAPBP, TBC1D9, TBX3, TCN2, TENT5A,
THBS2, TIMP2, TMCC3, TMEM132A, TMEM94, TMTC4, TNNC1, TNNC2, TNNT3, TNS3, TOR2A, TP53I11, TP53INP1, TRIP6, TRPV6, TSKU, TXNRD1, UBA7, UCP2, UGT1A6, UGT2A3, UGT2B10, UGT2B11, UGT2B15, UGT2B17,
UGT2B28, UGT2B4, UGT2B7, UNC93A, UPK3B, USH1C, USP12, USP54, VGLL1, VPS18, VPS39, VSIG2, WFDC2, WNT1, WNT11, ZNF219, ZNF436, ZNFX1
